Disease: hereditary spastic paraplegia 93
Species: Homo sapiens
Database: Rat Genome Database disease ontology annotations
Description: A hereditary spastic paraplegia that has material basis in homozygous or compound heterozygous mutation in the NFU1 gene on chromosome 2p13.
Identifier: DOID:0070645
Synonyms: autosomal recessive spastic paraplegia 93; SPG93
Parent terms: is a autosomal recessive disease; is a hereditary spastic paraplegia
Evidence codes: IAGP association of genotype and phenotype

Genes annotated directly (1):
- NFU1 (NFU1 iron-sulfur cluster scaffold): IAGP from ClinVar; IAGP from OMIM; IAGP from ClinVar PMID:25477904; 1 more
